Driver genes in LIHB
Homo sapiens, IntOGen compendium of mutational cancer drivers

Parent terms: is a Cancer driver genes, all tumour types

Drivers (1):
- CTNNB1 (catenin beta 1): activating, (20% of 10 samples, PEDCBIOP_WXS_HCB_PRY)
